Organism: Schizosaccharomyces pombe
Source: Gene Ontology annotations
Aspect: molecular function
Evidence codes: IEA electronic annotation; ISS sequence or structural similarity

Genes annotated directly (1):
- SPOM_SPCC4B3.06C: enables, ISS; IEA

GO term: FMN reductase (NADH) activity
Catalysis of the reaction: FMNH2 + NAD+ = FMN + NADH + 2 H+.
Identifier: GO:0052874
Synonyms: NADH dehydrogenase (FMN) activity
Parent terms: is a FMN reductase [NAD(P)H] activity
